resistance to chemicals: normal (cyclosporin A)
Saccharomyces cerevisiae S288C, Saccharomyces Genome Database phenotype annotations

Parent terms: is a resistance to chemicals: normal

Genes whose perturbation gives this phenotype (1):
- CNA1 (calcineurin catalytic subunit A): unspecified, classical genetics, identified in a CsA-FK506-sensitive strain PMID:7540976
